histone H3K79 methyltransferase activity
Candidozyma auris, Gene Ontology annotations

Catalysis of the reaction: S-adenosyl-L-methionine + histone H3 L-lysine (position 79) = S-adenosyl-L-homocysteine + histone H3 N6-methyl-L-lysine (position 79). This reaction is the addition of a methyl group to the lysine residue at position 79 of the histone H3 protein.

Identifier: GO:0031151
Synonyms: histone H3K79 methylase activity; histone lysine N-methyltransferase activity (H3-K79 specific); histone methylase activity (H3-K79 specific); histone methyltransferase activity (H3-K79 specific); histone-H3K79 methyltransferase activity
Parent terms: is a protein-lysine N-methyltransferase activity; is a histone H3 methyltransferase activity
Aspect: molecular function
Evidence codes: IMP mutant phenotype

Genes annotated directly (1):
- DOT1 (histone methyltransferase DOT1): enables, IMP PMID:40394068
